decreased protein level during meiotic anaphase I
Schizosaccharomyces pombe, PomBase single-locus phenotype annotations

A cell phenotype in which the amount of protein measured in a cell during anaphase of the first meiotic nuclear division is lower than normal. Total protein or a specific protein may be affected.

Identifier: FYPO:0004631
Synonyms: decreased protein level during anaphase of first meiotic nuclear division; reduced protein level during meiotic anaphase I
Parent terms: is a decreased protein level during meiosis I

Genes whose perturbation gives this phenotype (1):
- mes1 (protein Mes1): mes1delta (deletion, microscopy) PMID:15791259
